Organism: Gallus gallus
Source: Gene Ontology annotations
Aspect: biological process
Evidence codes: IBA biological aspect of ancestor; IEA electronic annotation; ISS sequence or structural similarity

Genes annotated directly (3):
- KIF1BP (KIF1 binding protein): involved in, ISS; IEA
- RHOT1 (ras homolog family member T1): involved in, IBA; IEA; ISS
- RHOT2 (ras homolog family member T2): involved in, IBA; IEA; ISS

Further genes annotated to more specific terms (11):
ACTR10, ACTR10L, ARMC10, HIF1A, HSBP1, KIF5B, LOC107050879, NEFH, NEFL, SPAST, SYBU

GO term: mitochondrion transport along microtubule
The directed movement of a mitochondrion along a microtubule, mediated by motor proteins.
Identifier: GO:0047497
Synonyms: mitochondrial migration along microtubule; mitochondrial transport along microtubule
Parent terms: is a establishment of mitochondrion localization, microtubule-mediated; is a organelle transport along microtubule
Child terms with annotated genes: axonal transport of mitochondrion (11)
